Organism: Homo sapiens
Source: GenCC gene-disease validity submissions

Genes (1):
- IDH3B (isocitrate dehydrogenase (NAD(+)) 3 non-catalytic subunit beta): moderate (autosomal recessive, ClinGen) PMID:18806796 PMID:30718709

Disease: IDH3B-related retinopathy
Identifier: MONDO:0800393
